# congenital stationary night blindness 1D

Organism: Rattus norvegicus
Source: Rat Genome Database disease ontology annotations
Evidence codes: ISO sequence orthology; ISS sequence or structural similarity

A congenital stationary night blindness characterized by a Riggs type of electroretinogram (proportionally reduced a- and b-waves) that has material basis in homozygous or compound heterozygous mutation in the SLC24A1 gene on chromosome 15q22.

Genes annotated directly (1):
- Slc24a1 (solute carrier family 24 member 1): ISO from OMIM; ISO from ClinVar PMID:12037007; ISS from MouseDO

Identifier: DOID:0110868
Synonyms: congenital stationary night blindness 1D autosomal recessive; congenital stationary night blindness, type 1D; CSNB1D; SLC24A1-RELATED DISORDERS
Parent terms: is a congenital stationary night blindness; is a autosomal recessive disease
